Organism: Homo sapiens
Source: Blood transcription modules (Li and others, 2014)

Genes (10):
PLCB1, GNAI1, ADCY9, GNAZ, GNA15, PRKAR2B, GNG11, CALM3, CAMK4, GNAQ

Module: G protein mediated calcium signaling (M159)
